Cell type: Dn3 cells, NA
Species: Mus musculus
Database: singleCellBase
Papers: The transcription factor Duxbl mediates elimination of pre-T cells that fail beta-selection
Tissue: NA

Markers, PMID 30765463 (11):
Spib, Tcf12, Rag2, Rag1, CD3gamma, Ptcra, CD3ε, Ahr, Notch3, Ets, CD3delta
